Organism: Rattus norvegicus
Source: miEAA, GO Annotations indirect mature

microRNAs (1):
- rno-miR-133a-5p

microRNA set: negative regulation of nitric oxide biosynthetic process (GO:0045019)
